Structure: hypodermal muscle cell of prothorax
Species: Drosophila melanogaster
Database: Alliance of Genome Resources curated wild-type expression
Description: Any muscle cell (FBbt:00005074) that is part of some hypodermal muscle of prothorax (FBbt:00058326).
Identifier: FBbt:00000495
Parent terms: is a embryonic/larval hypodermal muscle cell; part of hypodermal muscle of prothorax
Child terms with annotated genes: muscle cell of prothoracic ventral transverse muscle 1 (1)

Genes expressed here (1):
- Act57B (Actin 57B): (adult stage, RNA in situ) PMID:21237266

Further genes annotated to more specific terms (1):
lms
